Organism: Homo sapiens
Source: Harmonizome dataset Allen Brain Atlas Prenatal Human Brain Tissue Gene Expression Profiles
Set type: tissue
Association: gene-tissue associations by differential expression of gene across tissues
Measurement: gene expression by microarray

High expression (387):
MS4A2, LOC730268, FAM110B, RC3H2, INTS10, VPS18, GRB2, SLC19A2, AFTPH, SMG7, ZNF333, KRTAP19-6, GTF2H4, TCP11, SETD1B, TAF1L, DHX16, CLDND2, RECQL5, GREM2, SGMS1, FOXG1, BRS3, FAM20A, CAPZA3,
RNF215, TMCC3, BRINP3, MIR137HG, DISP1, PCDHGA12, TBC1D27P, SCAF4, ZNF345, CSGALNACT1, TMPRSS13, CAV1, TNFAIP2, GBF1, ZNF221, IGFBP3, KRTAP20-1, APP, DEDD2, FHIP1B, MIER1, NPR2, SBNO2, PTPN1, ZNF318,
NORAD, MET, KALRN, C12orf42, FCRL5, RPS8, NMBR, NCAM1-AS1, GRM5, TENT5B, TRADD, MAGEB3, RENBP, ZNF35, ARHGEF11, FASN, SPPL3, TTC24, VEGFD, FOSL2, GRHL2, CPN1, ADD1, LOC100129484, GNGT1,
CDC42SE1, TRA2A, SEC24D, HERC2, SDAD1, PECR, SVBP, RYR3, TMEM259, NT5DC3, TXNIP, TMC2, KLK1, NPR3, CD24, DCN, FAM81A, JAKMIP1, CAV3, ARHGAP20, EXOC3L4, DCAF4, NRBF2, PUS7, SSTR2,
RBM5, SLC35E1, ZNF311, RAB3IL1, TMEM25, NTSR1, NR2F2-AS1, BTRC, SUN1, RALGPS2, CSAD, FXYD6, ZNF829, SLIT1, CPEB4, FCRL3, FAM9B, FA2H, ABHD6, KRTAP19-1, B4GALT3, KIAA1217, YY1, RYR2, KLC4,
PXT1, RPL10, ULK3, LRIG2, DPYD, KLF11, ID2, DHX57, ADAMTS3, CPLX3, ZNF551, RAB40A, SEC14L3, RIPK3, GNA13, YY1P2, COQ6, ATP2C1, LOC100130093, C3orf80, MOSMO, PGBD1, PAN2, SUGP1, DUSP2,
CCSAP, KCNMB4, MMGT1, GPRIN1, DPP6, SEMA4D, NADK, RFXAP, PER1, ZNF526, PRO2012, NGFR, AP2S1, SNX32, MRPS6, POLR1B, GSTA2, ATXN10, GAA, RPL37A, COQ7, KCNK6, RASL11B, RAI1, MAPK14,
ARMC7, TIMD4, KRTAP3-3, MORF4L2, TBCC, ANKRD20A5P, OCIAD2, AQP9, STKLD1, FAM135A, KRT6C, UBQLNL, PLCL2, ZNF112, TUBB2B, SOX5, ARFGEF3, USP2, NR4A2, RFC3, SYCP2L, BCL2L15, ATP6V1E2, NEURL4, EXOC6,
LOC100132062, TAF1, STXBP3, ETV1, GSTCD, UBTF, NSG2, FSD1L, AKR1E2, PMS2P5, PIK3R6, B3GNT9, CHD3, CRYGD, ZNF746, MARCHF4, KIRREL3, ATOH7, ZFP69B, MST1, SLC39A7, HSF2BP, KRTCAP3, LPAR3, GPR176,
CAMKK1, LOC388242, PLEKHG6, MICAL2, POU5F1, NFATC2IP, GPR139, ATIC, HCN3, LAMP3, MMP15, PSD3, ERVMER34-1, LINC01140, PELO, CDIP1, TRPA1, UAP1, PLPPR5, CHERP, LRRC3, RNF111, DORIP1, TMEM186, WNT7B,
IER3, UBA5, OTUD4, PRRX2, C3orf49, NPM2, CMBL, ARGLU1, RANGAP1, PRDM10, ATP6V0E2-AS1, SPIRE1, GAK, MARK1, TENM3, NPTX1, THNSL1, NXPH3, SON, IARS1, KDM1B, DDX28, LGALS9B, TRIT1, FCHO2,
GNB1L, EPB41L4A, SKIL, TARBP1, GRM6, TMEM167B, FRMD3, HYCC1, ZFP37, PRKCE, GSTA4, ZNF133, RAB24, COQ8A, EXOC6B, MRPL16, PRINS, LCE1B, USP9X, TADA2B, ZNF70, TBC1D14, ACOT2, ATRN, GPR62,
SPACA7, ZNF793, LOC100287590, RPS4X, SERBP1, WDFY2, UBL4B, WRAP53, ADAMTS8, GLYR1, COG1, SEMA7A, TTLL2, ARB2A, LOC340085, MCCC1, SYBU, ADGRB3, TLE4, PDS5B, SPTAN1, RTF1, FAM171B, NBEA, ADGRF5P2,
THRA, FRA10AC1, MST1P2, IQCJ, UNC45B, DCAF12L1, DYNC1H1, LDOC1, CNTNAP4, PRM2, NLGN2, PFDN2, NBPF4, ZNF45, LCE2C, LMO3, ZNF500, PDE1A, PHACTR3, OMD, ZBTB5, MARCHF6, CFL1, IQCF6, KCNG1,
SURF6, HSF4, KDM5B, PTPN4, YPEL3, ZNF335, SOBP, NUAK1, BCLAF3, HPX, NR4A3, PCSK5, GAS2L2, MINDY4, KMT2B, LOC285074, ZBTB34, TBX22, KIAA1210, TMEM121, SETX, C15orf61, AKAP11, GNPTAB, ACBD6,
ZC3H12D, ATXN7L2, CPSF7, MRTFA, CNKSR2, IREB2, POGZ, TKFC, TRIM65, CALM2, GPRIN3, RCE1

Low expression (340):
SPACDR, TSLIG1, PABIR1, ZNF684, AP3B1, CFAP210, GANC, TSPAN12, PHF11, NMB, AURKA, LOC149351, CENPN, ANKS3, SDE2, ZBTB8OSP1, GNA12, CYB5R1, FAM86DP, ARHGAP19, TBC1D2, LRRN1, NMU, SEPHS1, ARAP2,
SYCE3, RGN, TBXAS1, SLC67A2, GIMAP4, FBXL13, NABP2, RHBDF1, TDP1, RPS6KA6, CPNE9, RAB9A, KRT24, ONECUT2, RANGRF, MRPL47, ROPN1, GPX7, NSUN7, LINC01554, NLRX1, KAT2B, DZIP1L, SEPHS1P4, TRIM21,
NRG2, ATL3, TMEM220, FBXO3, LILRB2, COG6, FSTL5, SRI, KCNJ8, RBM43, CHKA, DTYMK, CNKSR3, PLAU, IGFLR1, CYP20A1, TMEM170A, CFAP300, RNLS, MAP3K6, KLK13, GYG2, OIP5, WDFY3-AS2, GTF2H1,
PRH2, KDM3A, FLVCR1-DT, ALDOC, C17orf75, GNG4, ABCB10, TRIM61, CDKN3, TNFRSF12A, ASCL4, KIF18A, GLYATL1P2, LNP1, OR7E36P, FAM47C, TMEM164, TYW5, TCP11L1, ZNF772, OR2L3, ANXA6, SDR39U1, TMEM165, DNAH14,
DHRS11, MTFR2, COQ5, IMPACT, C20orf202, ACTC1, MPP7, CENPK, NT5C, PSMD5, KIF4A, TICAM1, NLRP5, JPX, CGRRF1, SERGEF, ALLC, APOA4, PBK, COMMD1, PIGL, FAM124B, STN1, SLC6A12, ZMYM1,
TP73, LINC00472, PPARA, KRT16P2, CRISPLD1, HAMP, URM1, ELMOD2, MIR1915HG, OR8U1, ECI2, KIF23, POFUT2, BRCC3, NDUFAF8, CRYBB2, LINC00242, PSMB10, MCEE, SMIM30, NFKBIB, GCNT3, MSMB, CENPL, STEAP3,
KLK10, LMCD1, GDAP1, CCNE1, STK33, CENPE, PSCA, NOX5, SUPT7L, FAM86C1P, BLM, DDC, CCNY, ZNF219, KCTD11, MNS1, ABCA1, P3H2, PNP, L1TD1, DAAM2, DHRS7B, PAX2, XIRP2, SUMF2,
GSTO1, KLF12, ODAD1, TSPAN9, GBE1, ETHE1, HHAT, DNAJC16, SHISAL2A, MIDN, AGPAT5, DECR1, TAFA5, LOC728819, TRPC3, NUDT7, PIP, DNAL1, OR1D5, BBIP1, RND2, MTSS2, MRS2, FNDC11, GLO1,
SSH3, TRDMT1, ENOSF1, PMEL, PHYH, GPATCH2, NKAIN4, C2orf92, COX17, TCEA3, IL1RAPL2, ECI1, STRIP2, NCAPH, KHDC1, C3orf85, EEF1E1, ARHGEF26, RIMOC1, RPP25L, BEST2, SCN7A, STRC, MRPS33, CDCA3,
KIF15, ROM1, KCNE5, OR7E156P, CMC2, IFI27, ATP5F1EP2, PRELID2, DTX3L, CMC4, LINC00515, EPHB3, TCTN3, HASPIN, RGS8, SNX30, G0S2, OR7E24, QRFPR, SHD, DCBLD2, METAP1D, WWC3, DNAJC21, LOC401021,
GGTLC1, UBAP1, BLTP3B, SLC31A1, DHFR, RNASEL, MMD2, METTL22, ERCC6L2-AS1, SPAG8, CCDC9B, MSRB1, TLCD2, SP6, REPIN1, RNF141, DPH3P1, GLCE, PCTP, PLS1, NKAP, ENKUR, ARSA, IRX2-DT, MEI1,
LOC100289361, CENPQ, COL10A1, VASP, SLFN5, NEXN, OR51G2, CCDC18, PNLIPRP2, ORMDL3, GPR6, ZNF251, MMACHC, MT1X, CHD7, LDLR, ST6GALNAC1, P2RY14, DCPH1, TREM1, TMEM129, JHY, PDLIM2, MXRA7, SMYD2,
PDSS1, ATP23, GCNT2, ADSS1, TPD52L1, NOX4, GAL3ST1, GCSH, HMMR, HMGB2, RRM2, CTNNA3, CREBL2, TSPAN15, SPATA22, RBMS3, MGARP, DNAJC4, TNC, SGSH, PLCG2, NRM, LRRC37A16P, CLEC18B, CHEK2,
METTL25, MYLK2, MACROH2A2, IRAK3, ING3, SLC22A5, C1orf220, GPR4, GAB1, ANKRD29, CKAP2, FXN, EIF2D, ERLIN2, CEACAM20

Set: inner CP in posterior parahippocampal cortex
